hsa-miR-499a-3p
Homo sapiens, Harmonizome dataset TargetScan Predicted Nonconserved microRNA Targets

Link: http://www.targetscan.org/cgi-bin/targetscan/vert_70/targetscan.cgi?mirg=hsa-miR-499a-3p
Set type: microRNA
Association: target gene-microRNA associations predicted using nonconserved miRNA seed sequences
Measurement: association by computational motif search

Genes (379):
FSIP1, OXCT1, ZNF627, SDCBP, FRY, ZNF814, ZNF257, LIAS, SLCO3A1, EIF2AK2, NTRK2, MEOX2, PSMG4, FIGN, MPP7, MAPK14, DCHS2, PPP1R26, ADGRG6, NPAT, CACNA2D4, WARS1, DCAF8L1, LAMB3, EYA1,
CLEC7A, SPOCK1, TMX1, MAD2L1, ABHD12B, CCDC7, HAUS5, UEVLD, MRPS12, CCSER1, TCP1, AGXT2, BACE1, ZNF407, IL32, CFAP184, GUCY1A1, SLC36A3, LRIT1, SF3B1, VIP, SELENOI, CASP8AP2, TCAF1, ZNHIT6,
MTHFD2, BCL2, SLC10A7, PAPOLB, TRMT9B, ZFR, MMUT, SEC31B, CCNL1, GSDME, MFN2, RPAIN, SLC17A6, FABP4, RSL24D1, RCL1, ZNF280D, SCN1A, CRISPLD1, C4orf46, BMS1, IL20, PI15, JCHAIN, CDK5R1,
RPL37, DHRS9, TOLLIP, SPRR2G, NKX3-1, ETFBKMT, CLHC1, NECTIN1, LYRM1, BRAP, CENPC, PELI1, HSPA1L, ZNF181, ALPK2, GIMAP8, ZBTB41, EML4, FGFBP3, NNT, MAGI1, RTL5, FAM89A, HDDC2, TOR1A,
KLF10, ACTR8, REEP3, ZNF879, DR1, SEC62, DIP2A, GRAMD1C, DISC1, ABCA8, TANC1, AASS, SRXN1, GFI1, PLCG1, SUGP2, PHLDB2, MCMDC2, PPTC7, CLN8, KPLCE, TET2, PEAK1, SNRPD1, KRT6B,
FCRL4, KBTBD2, B4GALT4, SLC17A5, PPP2R1B, HESX1, TMEM132B, TEAD2, RYK, SPATA6L, ARL5A, KLHL9, CYB561D1, IMMP2L, STK17B, CEP44, SLFN12, LRP1B, NXN, MAGEC2, CD34, CFLAR, PDHA1, RADIL, ZNF341,
CXCL13, TRDN, EWSR1, SCRN3, OTUD6B, HAS3, KPNA1, HUS1, DRAM1, BUB3, PLEKHM3, GPR107, RCHY1, GOLM2, RFLNB, ASPH, CSNK1G3, PPHLN1, ATP6V1E1, SEC13, TRPV1, HSFY2, CNRIP1, ZIC2, SHPRH,
ZIC4, NXF1, SAE1, ZXDC, HSFY1, TMEM38B, SLC18B1, NEK2, GOLIM4, PSMA8, FCHO2, TAF9B, HPSE, PCDH7, MGST3, ZNF529, SIAE, BICRA, OTUD1, PLEKHB2, C1orf185, DDC, PRIM2, MANBA, SNCAIP,
COMMD3-BMI1, PDE6A, RSAD2, BMI1, TSGA10, STPG1, SAMTOR, ANO5, SLC25A40, FAM168A, PAK3, MTPN, SGPP1, PSAPL1, SPATA2, PIGC, CDH10, TMEM139, ARPC5, TWSG1, PCSK2, TXLNB, GRM3, BORA, U2SURP,
DCAF12L2, PHF20L1, PSMF1, TSNAX, ATOSA, INSIG1, SUCO, ZNF260, FBXO40, RCC1, SIK1, TOMM20, PATZ1, CCNG2, HNRNPDL, NSA2, TM9SF3, MSH2, GALNT3, ANKMY2, TRAF5, HNF4G, SFRP4, GPR65, RFX2,
C9, SEPTIN2, DDX17, PKP1, KCNA7, VRK1, SEC24A, LAMP2, GDPD1, GSTCD, CMPK1, MRAS, CDADC1, ASB3, LRIF1, CMKLR2, SLITRK1, TMEM232, CD244, PDK1, BIRC8, FLJ45513, ADNP2, KAT2B, ARF1,
KIFBP, NFE2L2, SLC38A7, SERTM1, ANGPTL3, CPD, ICE2, HDAC4, GTF2E1, ZNF197, ODF2L, PPM1B, RASSF8, SIAH3, NCOA3, DLC1, TMEM178B, ANO1, TRIM4, CAVIN2, SPTBN1, PDGFC, DDX31, GNPTAB, C9orf40,
DMXL2, FGD1, CPED1, RNF125, DAAM1, MFN1, SWAP70, RALGPS1, C2CD4A, RRAGD, NETO2, RBM5, GLCCI1, SNTB2, C5orf63, VANGL1, ZEB2, EXOG, DOK5, RESF1, BCL2L14, DAPK1, ZNF263, CACNA1B, FZD2,
FNIP2, LEPROT, KRR1, CREBBP, CCDC137, KCNJ14, AQP2, LY75, MPPE1, ATP5PF, UBR3, GON7, COG4, SMOC2, DNAH8, SEMG1, EGLN3, GPRASP1, RAP1GDS1, CPTP, PTPRA, SLC19A1, ATP6AP2, FN1, NFIL3,
ODF4, HOXA4, FIBIN, KCNV1, ZNF398, TEAD1, EPSTI1, CNTN5, YEATS4, DLGAP2, AMOTL1, LINC02694, TNKS2, CDKL3, FAM81A, RPL31, ALDH3A2, GRIK1, ELF3, GOLM1, UHMK1, CNOT7, SYNPR, PRKD3, TRIL,
KRT7, GLO1, DCLK1, NCKAP1
